# autosomal recessive cutis laxa type III

Organism: Caenorhabditis elegans
Source: Alliance of Genome Resources disease annotations
Evidence codes: IEA electronic annotation

A cutis laxa characterized by a progeria-like appearance, ophthalmologic abnormalities, large and late-closing fontanel, joint hyperlaxity, athetoid movements, hyperreflexia, growth retardation, intellectual deficit, developmental delay, corneal clouding, and cataract.

Associated genes (1):
- alh-13 (Glutamate 5-kinase): implicated via orthology, IEA based on ALDH18A1 (Hsa)

Further genes annotated to more specific terms (1):
pycr-1

Identifier: DOID:0070143
Synonyms: corneal clouding, cutis laxa, mental retardation; cutis laxa, corneal clouding, and mental retardation; cutis laxa-corneal clouding-intellectual disability syndrome; De Barsy Moens Diercks syndrome; De Barsy syndrome; progeroid syndrome of De Barsy
Parent terms: is a intellectual disability; is a syndrome; is a Autosomal Recessive Cutis Laxa; is a Corneal Opacity
Child terms with annotated genes: autosomal recessive cutis laxa type IIIA (1); autosomal recessive cutis laxa type IIIB (1)
